# tRNA wobble base 5-methoxycarbonylmethyl-2-thiouridinylation

Organism: Candida albicans SC5314
Source: Gene Ontology annotations
Aspect: biological process
Evidence codes: IBA biological aspect of ancestor; IEA electronic annotation

The process whereby a wobble base uridine residue in a tRNA is modified to 5-methoxycarbonylmethyl-2-thiouridine.

Genes annotated directly (2):
- CAALFM_C112570CA (Elongator subunit): acts upstream of or within, IEA
- ELP3 (Elongator subunit): acts upstream of or within, IEA | involved in, IBA

Identifier: GO:0002926
Synonyms: mcm5 modification; mcm5s2U34 biosynthesis; tRNA wobble base 5-methoxycarbonylmethyl-2-thiouridine biosynthesis
Parent terms: is a tRNA wobble uridine modification
